GO term: DNA-templated transcription initiation
Species: Xenopus laevis
Database: Gene Ontology annotations
Description: The initial step of transcription, consisting of the assembly of the RNA polymerase preinitiation complex (PIC) at a gene promoter, as well as the formation of the first few bonds of the RNA transcript. Transcription initiation includes abortive initiation events, which occur when the first few nucleotides are repeatedly synthesized and then released, and ends when promoter clearance takes place.
Identifier: GO:0006352
Synonyms: DNA-dependent RNA polymerase complex assembly at promoter; DNA-dependent transcription, initiation; DNA-templated transcription, initiation; initiation of DNA-dependent transcription; initiation of transcription, DNA-dependent
Parent terms: is a RNA biosynthetic process; part of DNA-templated transcription
Child terms with annotated genes: DNA-templated transcriptional start site selection (1); transcription initiation at RNA polymerase I promoter (2); transcription initiation at RNA polymerase II promoter (35); transcription initiation at RNA polymerase III promoter (5); transcription preinitiation complex assembly (9)
Aspect: biological process
Evidence codes: IEA electronic annotation

Genes annotated directly: acts upstream of or within, IEA (23):
brf1.L brf2.L brf2.S crcp.S gtf2b.L gtf2b.S polr1f.L polr2d.L polr2g.S polr3h.L taf1.L taf10.L taf12.L taf12.S taf4.L taf4.S taf4b.S taf9b.L taf9b.S tbp.L tbp.S tbpl1.L tbpl2.L

Further genes annotated to more specific terms (39):
- ints12.L (integrator complex subunit 12 L homeolog)
- gtf2a2.L (general transcription factor IIA 2 L homeolog)
- taf6l.S (TATA-box binding protein associated factor 6 like S homeolog)
- ints9.S (integrator complex subunit 9 S homeolog)
- gtf2f1.L (general transcription factor IIF subunit 1 L homeolog)
- gtf2a2.S (general transcription factor IIA 2 S homeolog)
- ercc3.L (excision repair cross-complementation group 3 L homeolog)
- snapc5.S (small nuclear RNA activating complex polypeptide 5 S homeolog)
- taf1b.L (TATA-box binding protein associated factor, RNA polymerase I, B L homeolog)
- gtf2h5.L (general transcription factor IIH subunit 5 L homeolog)
- ints8.S (integrator complex subunit 8 S homeolog)
- gtf2f2.S (general transcription factor IIF subunit 2 S homeolog)
- taf6.L (TATA-box binding protein associated factor 6 L homeolog)
- cdk7.L (cyclin-dependent kinase 7 L homeolog)
- taf11.S (TATA-box binding protein associated factor 11 S homeolog)
- gtf3c5.S (general transcription factor IIIC subunit 5 S homeolog)
- gtf2a1.S (general transcription factor IIA 1 S homeolog)
- gtf2e1.2.L (general transcription factor IIE, polypeptide 1, alpha 56kDa, gene 2 L homeolog)
- ints6l.L (integrator complex subunit 6 like L homeolog)
- gtf2e2.L (general transcription factor IIE subunit 2 L homeolog)
- gtf2a1l.L (general transcription factor IIA 1-like L homeolog)
- kat7.L (lysine acetyltransferase 7 L homeolog)
- rrn3.L (RRN3 homolog, RNA polymerase I transcription factor L homeolog)
- tet3.L (tet methylcytosine dioxygenase 3 L homeolog)
- ints6.S (integrator complex subunit 6 S homeolog)
- ints4.L (integrator complex subunit 4 L homeolog)
- snapc5.L (small nuclear RNA activating complex polypeptide 5 L homeolog)
- gtf2a1.L (general transcription factor IIA 1 L homeolog)
- ints13.S (integrator complex subunit 13 S homeolog)
- gtf2e1.L (general transcription factor IIE subunit 1 L homeolog)
- tet3.S (tet methylcytosine dioxygenase 3 S homeolog)
- gtf3c4.L (general transcription factor IIIC subunit 4 L homeolog)
- ints6.L (integrator complex subunit 6 L homeolog)
- taf7L.L (TATA-box binding protein associated factor 7 like L homeolog)
- ints12.S (integrator complex subunit 12 S homeolog)
- taf2.S (TATA-box binding protein associated factor 2 S homeolog)
- gtf2f2.L (general transcription factor IIF subunit 2 L homeolog)
- vps72.L (vacuolar protein sorting 72 homolog L homeolog)
- taf2.L (TATA-box binding protein associated factor 2 L homeolog)
